ZNF664 (zinc finger protein 664)
Homo sapiens, GTRD 20.06

Method: at least one ChIP-seq meta-cluster of the factor in the promoter, -1000 to +100 bp from the transcription start site

Bound genes (1117):
FAM222A, AQP8, WASHC2A, ANKRD13C, ZNF827, SPEG, TRAF3IP2-AS1, AC138904.3, IFI6, SPINK2, RLIM, CWC15, DDHD2, PI16, EXOSC2, SINHCAF, GTF2H5, SYNGR3, ZBTB38, TRAV41, TAF1A-AS1, MYH14, GADD45GIP1, MED25, HOMER1,
RDH8, ENSG00000282907, TTC3, ENSG00000223508, JAKMIP1, AC104564.5, BLOC1S1, KDM1A, CARD10, NUTM2A-AS1, AMFR, LOC107985579, PEAK1, ENSG00000279353, CCAR2, ENSG00000267518, TSPAN33, RALA, STK4, ENSG00000279900, FRMD7, ENSG00000263293, RN7SL443P, TMEM98, GTF2IP12,
ZNF408, DHX9, TM7SF3, GABPB2, DSE, ADGRA3P1, PDRG1, ARHGEF10L, ARHGAP23, ARL2, SEC22C, ATP23, EPHB6, ENSG00000273988, AL360268.2, IMPACT, CCNL1, LASP1, RBM14, JAK2, ME2, TATDN2, CNOT12, LIF-AS2, EFCAB14,
WDHD1, ENSG00000268889, PDLIM4, LYPD3, KLHDC8A, SERTAD3, RAPGEF3, LOC100533631, CLN6, SLC4A1AP, PRPF40A, VEGFA, CD276, LRRC51, TMED2, C3orf38, PDE2A, ARHGAP15, CYSRT1, HEXA, LAG3, MFN2, ENSG00000256164, NUP42, HIF1A,
INTS14, LINC02044, AC002401.3, MGST2, DHRS13, SPATS2L, PRELID3A, EIF3F, TNFRSF12A, ENSG00000273062, MGC16275, COMMD5, TMEM167A, YAE1, PTX3, SF3A3, ZDHHC7, BPNT2, RGS10, KRT18P12, CARD8-AS1, NR2F1-AS1, HMGA2-AS1, EYA2, PFKFB4,
ARL2BP, AC124067.1, GLG1, ISY1-RAB43, AL078604.2, CLK3, FGD6, KLHL36, ENSG00000226856, HADH, MTO1, PAFAH1B1, AJ003147.2, PAXBP1, NRBP1, RNU4-60P, SLC38A1, TERF1, MAPK4, DYNC2I1, LOC153910, ENSG00000224063, ATP2B4, PEX19, IGDCC3,
SPRYD3, Metazoa_SRP, LINC00910, DRC2, SERTAD3-AS1, CERT1, Y_RNA, DHX16, ENSG00000254373, OPA1, ALDH3A1, RACK1, POLQ, ZNF473, EFCAB7, ADD3, IFT74, AC092171.4, ANKRD31, TMC8, ENSG00000269172, RAI14, ANK2, DPY19L4, SPAG17,
CFP, RERE, MIR6124, ANO1, DNAJC7, ENSG00000257221, HDAC5, ZNF609, ARHGAP22, SMCHD1, STK10, CREBRF, R3HDML-AS1, SLC12A8, TJP3, RILPL1, AC092849.2, A1BG, ENSG00000245552, RAX2, CXADR, CDA, CTNNBIP1, RND1, LYPD5,
LINC02453, LINC01132, ARHGEF19, ANP32E, SVBP, ENSG00000256861, GPX8, GALNT9, ELFN1-AS1, RGS16, CDK17, CAMSAP2, AC009269.3, CRYM, ARL2-SNX15, THUMPD3-AS1, LINC01944, TRIM45, NIPA1, DTNA, IFNAR2-IL10RB, ERCC1, ISG15, AL391335.1, NDEL1,
VARS2, UCK2, AL645608.1, GON4L, CAPN2, IGSF23, KDM5B, ENG, ENSG00000261423, HIRIP3, DZIP1L, PLA2G4C, EIF4G1, PTGES3L-AARSD1, EXOC3, PADI2, ZNF596, PARP2, AS3MT, CARD8, CGGBP1, FRG1, OCSTAMP, AC022916.1, LRTM3,
AC090970.2, EPB41L2, LINC01641, STK4-DT, CYB5R3, DBR1, RN7SL16P, KLHDC9, AC099518.6, ENSG00000280120, DCAF11, GNAO1, ENSG00000280202, COPS5, EPCIP-AS1, TRIM59, DDX5, PDPN, ABCA7, TSPAN31, FMN2, SYNDIG1L, VPS39, RBBP6, Z98941.1,
AL022334.2, MTUS2, DOHH, TGFB1, AC073896.4, SOS1, ENSG00000260729, PTCH1, CREM, CALM2, MAP1LC3B, ABLIM2, RPL37, CACYBP, LINC00856, PIGQ, GNPAT, AL022323.5, TTC1, EXOSC3, MRPL11, AL442067.1, KAT8, GMDS-DT, TSR2,
OPA3, ENSG00000280187, NRL, CCT6B, AC006299.1, C9orf78, TNRC18, ENSG00000233708, TLE2, SNX27, BLM, DEFB124, POLK, OLFM1, ARHGAP26, MAD2L1BP, STX4, ENSG00000240050, PHC2, SLC4A9, MIR554, LAMTOR5, AC004908.2, SLC25A17, SEC22B,
ENSG00000279409, SSBP1, FRRS1, OSBPL3, MTFR1L, MOV10, LTBP4, PHGDH, HCFC2, NEK7, ZNF277-AS1, MLST8, HEXA-AS1, ARHGEF7-AS2, TMEM248, GREM2, CHORDC1, H2AZ2, HNRNPD, CLUL1, DIRAS2, LINC00173, ENSG00000224323, SLC25A53, MTMR4,
FUBP1, SELENOV, UFC1, LMO4, CHRM4, RNU2-17P, REEP3, SPATS2, CNNM4, DXO, AC008667.3, CEBPB-AS1, ENSG00000267314, NEURL1B, ZNF503-AS1, H2AZ2-DT, WNT8A, MIR99AHG, NOL12, MED23, DHX29, TOR1A, CWC25, SSX2IP, RN7SL241P,
SAMD8, DNMT3B, ENSG00000273269, SEZ6L2, CLEC2L, RPL36, VRK1, CTSB, ACOX2, RRN3P1, AL133387.1, TRUB2, ANKIB1, DOCK9, QKI, ENSG00000255568, INSYN2B, TM9SF4, XKR8, ENSG00000250313, KLRK1, CAMK2G, ENSG00000271269, CASP8, CBFB,
STAT6, SUB1, TPMT, FIMP1, ENSG00000176124, GLB1L3, MIR4487, LIG1, TMEM128, FN1, CCDC120, LMNA, PDE11A, PLEKHB2P1, ENSG00000245958, KIF12, ST7-OT4, SCUBE1, ZNF395, ZBTB20-AS1, MAPK14, TGILR, RAPH1, CAMK1, PLAC1,
DAPK3, TRIM44, LNCATV, KDM1B, PLEKHA7, ENSG00000258704, SEPHS2, TICRR, ENSG00000229927, LYPLAL1, CPD, AC010761.2, SPAG5, ENSG00000223653, DCP2, SERAC1, LINC01298, TMEM234, RNU6-166P, ENSG00000267317, AL590408.1, LOC124900271, CLASP1, AC023830.3, COX6B2,
TENT5B, PYY, SNHG32, TFDP2, HMGN3-AS1, AC104695.4, ABHD17A, LAMP1, CDK5RAP1, FZR1, CHD9, SPMIP10, TSHZ2, RPUSD2, EGFLAM-AS1, PLLP, C14orf132, WDR11-DT, SVIP, RAP1A, SMG8, KCNK1, LOC124903956, BRF2, EHHADH-AS1,
ZNF296, DAPP1, SCN4B, MRPS31, LINC00940, STRA6, ENSG00000259943, FABP5P3, RAD54B, SMAD9, QSER1, HNRNPR, SCAPER, USP34, CORO1C, ARHGAP24, PI4K2A, GLT8D2, FANCD2, FAM181B, MIR5003, SLFN12, LIPM, SAMTOR, TAF15,
FUZ, TLCD5, ACSS2, GOLGA3, STON2, LINC02522, ENSG00000226964, BSPRY, ENSG00000272524, INAVA, AC135457.1, RN7SL734P, KMT2C, EPB41, LUZP1, SLC9A6, SNORD96A, GPRC5B, HPS6, USP6NL, NAGA, WEE2-AS1, PLEKHM1, NTF4, UPF1,
LOC100132078, ENSG00000258653, SYNGR1, CRTC1, NCOA2, CFAP97D1, LIPA, CELF1, PHF3, SULT2B1, MAN2A2, STX12, AC106873.1, ALDOA, MRTFB, POMGNT1, KCTD3, SLC5A5, PLA2G1B, KIF9, CNOT10, MPRIP, SGSM1, ENSG00000280212, NOP10,
RAB5A, MTG2, TEFM, ENSG00000257848, ITPR1, SEMA4B, GAPDHS, POMT2, MECOM, CEP350, AP3B2, LINC00921, RAP1GAP, AL049648.1, RPS26, LOC124904812, BRMS1L, GBA1LP, XPR1, ZNF302, ENSG00000279130, AC135048.2, ZBTB43, MPL, ARHGAP18,
ENSG00000257885, CAPZB, TIAM2, LOC646012, HES4, LMO1, ENSG00000273015, PLN, DAGLB, WSCD1, GLIPR1L2, RHOF, PPP1R12A, ANKRD34A, PIK3R2, MAN1C1, ENSG00000237705, ENSG00000126861, MED21, ADAMTS14, PDCD11, SIPA1L3, ERICH1, ENSG00000240052, AC009127.1,
MIR5700, NUTM2B-AS1, IFTAP, CIBAR2, BICDL2, NR3C1, MICOS10-DT, ENSG00000188459, IL17B, LINC00845, PRMT1, MIR608, SMG7-AS1, MYB, MDGA1, CHEK2, ENSG00000279428, VTA1, AATF, ENSG00000228807, EPS15, MANSC1, ENSG00000234618, ECE1-AS1, ENSG00000259348,
GLO1, ENSG00000254887, REXO5, GALNTL5, CHIC1, CDC5L, AL732292.2, PHF21A, CDCA2, CD160, PHOSPHO1, FOXM1, MIR5092, GTF2H4, KCTD17, RNU6-821P, TTYH1, TMC5-AS1, SMAP2, NLRC5, NOSIP, AC008438.2, ENSG00000259132, ANKRD18B, ADAM9,
MEI1, GRPEL1, PRPSAP2, WDR24, FHL1, C16orf95-DT, ENSG00000233937, LINC01503, ADAP2, ZFYVE27, AK8, NOVA2, LYPD1, CEBPG, TUBA1C, FRMD4B, RASAL1, NOP16, SRC, IFI35, ENSG00000268173, LINC01270, ZYG11A, CLDN23, ZNF865,
FAM20B, ATP5F1A, GREB1, PPP2R2A, NUP37, RGS22, SSBP2, ANO8, CCNQ, LHFPL2, ENSG00000228589, NDUFS7, EIF3I, ARHGEF2, SLC39A13, GPR132, ZSCAN23, B4GALNT1, FES, NAPSA, PTGR2, DENND4A, PDK2, RBM14-RBM4, RABGGTA,
MAP7D1, ECE1, GLMN, RNF114, AL121583.1, HMG20A, LRIG1, RNF150, ZNF438, CACNG5, GRM8, SMG1P7, DUSP22, ENSG00000234282, BBS7-DT, IGFL4, CDKAL1, GTPBP3, EPS8L1, RNU2-33P, AL357140.2, MAPK6, RPL32P27, ODAD4, TRAF4,
VEPH1, RPS6KC1, KIFAP3, FTO, DRC4, PDE4A, TTI2, ENSG00000261332, CHD7, STAT2, ATF2, CYFIP2, ERAP2, DCTN1, MTF2, ENSG00000258311, FSAF1, CGNL1, NUCB1-AS1, BCL7C, NDUFB2-AS1, SMG7, SUPT4H1, FRMPD2, SUPT7L,
AL355994.3, AP3S2, ZMAT2, ARHGAP40, GABRD, GANC, VPS33A, SRFBP1, RNF24, BORCS6, ELF3, CHD2, GOLPH3L, PLXNC1, ATP6V1G2, WDR11, FBXO17, AC004492.1, LAMTOR5-AS1, CALCOCO2, AL353597.1, ADA, EEF2K, ITGA7, PFDN1,
ARHGAP1, SHC4, PRPF40B, SLC20A1, MEX3A, HACD3, LCP2, TRIM62, AC118658.1, PPL, RAB3D, SLC71A1, ASB11, ENSG00000228288, LYRM9, EGLN1, TRIM15, MRPS15, TTYH2, EXOSC9, ENSG00000255159, C9orf50, ABHD6, LINC00682, PNPLA6,
ENSG00000214298, AC133550.3, AC005393.1, RBMS1, SLC24A1, TRIB3, ENSG00000255471, RUNDC1, WFIKKN2, ZNF263, DAZAP1, TOR1AIP2, SORBS1, AKR1B1P1, CAMSAP1, ISLR2, SHLD2P1, RPSAP10, POLR3GL, CFAP61, CHMP3, MIR5696, ARHGEF12, EGLN2, GIT2,
ENSG00000226133, GDF15, AL354956.1, FDPS, COPS3, SIN3A, TXNRD2, PML, ENSG00000225760, FP325332.1, CUX1, RPS14, VMAC, GABARAP, CROCCP3, LOC124904769, ZC3H13, PRKCI, IQCN, ENSG00000228054, HECTD4, BEGAIN, CCSAP, ACER3, AJUBA,
AC026803.1, NDFIP2, SNHG16, ALDH9A1, MEF2A, TSNAX-DISC1, ZNF565, LINC02028, TSNAX, SMAGP, BCL10, DOC2A, UTP23, TMEM260, DNHD1, WHR1, DBF4B, ENSG00000243993, RAB27A, MAN2A1, SLC29A2, MAGED1, COX16, TMCO4, NOP2,
CYTH4, LMBR1L, TBC1D4, HNF4A, AC015849.2, GNAL, MAP1S, ENSG00000254929, PRICKLE2, CCDC91, DMAP1, CUL2, MIR4425, NUTM1, CCNI, TMPRSS6, C2-AS1, AL512625.2, PDHB, MAT2B, FRA10AC1, MTFMT, FNDC4, PGF, AGTRAP,
CCNG2, ITSN1, ABRACL, PCBD1, CDC42SE1, IL16, NFYC, RPL32P18, WWC1, GRIP2, KDM5C, NLGN1, ADGRV1, NFASC, USP30, COL17A1, BRWD1, LTBP3, FAM174B, RN7SL209P, LINC02860, CCDC9, GXYLT2, FABP5, LIX1L,
CCDC171, RHEX, CFAP52, GDAP1, ZMPSTE24, SLC15A3, FBXO31, PLXDC1, SRSF12, RN7SL417P, AC113398.2, LYPLAL1-DT, RBBP5, AC012560.1, ITGB3BP, AFG3L2, FAM20A, AC239868.3, CPNE9, AC135050.5, SPACA4, RPS20P17, KCTD9, MECR, ENSG00000004866,
PAFAH2, CASP9, ENSG00000255267, NEK2-DT, HMGA2, URI1, OSTN, ADAR, DHTKD1, GNAO1-DT, DNAH14, ATP5F1C, CAPN9-AS1, USP3, DR1, ENTPD4, TIA1, PTGES3L, CD151, STX8, PDZRN3-AS1, CATSPERD, C2orf42, KAAG1, TIMM17A,
VPS41, MTA3, GBA1, CNOT6L, LOC124900275, LOXL2-AS1, AC137579.2, LOXL2, NOL6, ENSG00000214578, ATRX, ENSG00000278883, HMGXB4, THYN1, SYVN1, SCFD2, ENPP3, PSMD3, AC002401.4, NMNAT1, REV3L, AC022146.2, ENSG00000269242, TMEM253, TTLL13,
CEP95, PPP1R37, B2M, COPG1, FSBP, KRT15, PHYH, TIMP1, FAM21EP, AC022509.4, MAPKAP1, RPL27P4, ENSG00000260488, CXorf38, RN7SL736P, TMEM245, RAB11A, TPM4, ENSG00000247373, FBXW8, DNPEP, PIGBOS1, GPR62, ENSG00000251526, PCDH12,
SNORD48, C19orf25, COG5, UACA, C11orf58, ZNF579, NDUFA11, HERPUD1, ISY1, TMEM87A, WWP2, ALAD, C16orf96, EMC9, TOR2A, MIR1273C, PRMT5, ENSG00000277583, MACF1, RRAS2, ENSG00000258457, AC025423.1, SNORD13, CDC42EP4, ENSG00000267740,
MRPL39, HNRNPMP2, RNF149, PDGFC, AC134508.1, CRISPLD2, RBM39, CLASP2, LBX1-AS1, STRN3, MANEAL, NOS3, ENSG00000280422, HAPLN2, SH2B1, LINC01116, PALLD, AC010327.5, HCG27, CPVL, ENSG00000229334, RNU6-22P, TRIM9, EEF1A1, SPHK2,
SDC4, GMNC, ZC3H18, TNNI1, AC008522.1, HOXC12, LINC01411, SRBD1, ENSG00000255027, LINC01392, RABGAP1L-DT, RPL18, DES, ENSG00000267321, LRP10, HPS4, MDM2, PBX1, GTF2E1, ENSG00000254027, PGAM1P5, ENSG00000233491, RPP25L, VLDLR-AS1, SRSF10,
DTX1, MIR4799, SH2B3, AC015727.1, DPP9, OR1X5P, LIMCH1, NHSL3, MIR615, SBF2, CSPP1, PAM16, ACTN4, TPCN1, RAB35-AS1, TAF6L, TARS2
